hub cell
Drosophila melanogaster, Alliance of Genome Resources curated wild-type expression

Cell which is part of the hub of the germinal proliferation center. It is attached to male germline stem cells and somatic stem cells via adherens junctions.

Identifier: FBbt:00004930
Parent terms: is a somatic cell of testis; part of germinal proliferation center hub

Genes expressed here (32):
- LamC (Lamin C): (adult stage, immunohistochemistry) PMID:23827710
- apt (apontic): (adult stage, immunohistochemistry) PMID:26993259; (adult stage, in situ reporter) PMID:26993259
- tj (traffic jam): (spermatogenesis, immunohistochemistry) PMID:18641633; (spermatogenesis, in situ reporter) PMID:27546574; 1 more
- hh (hedgehog): (adult stage, in situ reporter) PMID:8620839; (spermatogenesis, in situ reporter) PMID:8620839
- cdi (center divider): (adult stage, in situ reporter) PMID:16566915
- Lasp (lasp): (adult stage, immunohistochemistry) PMID:18655828
- piwi (P-element induced wimpy testis): (spermatogenesis, immunohistochemistry) PMID:17872506; (adult stage, immunohistochemistry) PMID:17872506
- gbb (glass bottom boat): (adult stage, RT-PCR) PMID:14973292
- how (held out wings): (adult stage, immunohistochemistry) PMID:20362539
- Iswi (Imitation SWI): (adult stage, immunohistochemistry) PMID:20569693
- shg (shotgun): (spermatogenesis, immunohistochemistry) PMID:18641633; (adult stage, in situ reporter) PMID:16566915
- shv (shriveled): (adult stage, RNA in situ) PMID:27191715; (adult stage, immunohistochemistry) PMID:27191715
- chinmo (Chronologically inappropriate morphogenesis): (adult stage, immunohistochemistry) PMID:20412771
- Ptp61F (Protein tyrosine phosphatase 61F): (adult stage, RNA in situ) PMID:22580161
- chb (chromosome bows): (adult stage, immunohistochemistry) PMID:23520495
- eIF4E1 (eukaryotic translation initiation factor 4E1): (adult stage, immunohistochemistry) PMID:25849588; (spermatogenesis, immunohistochemistry) PMID:25849588
- Fas3 (Fasciclin 3): (embryonic stage 15, immunohistochemistry) PMID:17609117; (spermatogenesis, immunohistochemistry) PMID:18641633; 4 more
- arm (armadillo): (embryonic stage 16, immunohistochemistry) PMID:17609117; (embryonic stage 15, immunohistochemistry) PMID:17609117; 1 more
- GlcAT-S (Glucuronyltransferase S): (adult stage, in situ reporter) PMID:22252300
- gish (gilgamesh): (adult stage, in situ reporter) PMID:28720768
- Delta (delta): (adult stage, in situ reporter) PMID:27546574; (spermatogenesis, in situ reporter) PMID:27546574
- Hsp60C (Heat shock protein 60C): (adult stage, RNA in situ) PMID:16385159
- esg (escargot): (adult stage, in situ reporter) PMID:16566915; (first instar larval stage, in situ reporter) PMID:21350008
- E(bx) (Enhancer of bithorax): (adult stage, immunohistochemistry) PMID:20569693
- Stat92E (Signal-transducer and activator of transcription protein at 92E): (first instar larval stage, immunohistochemistry) PMID:21350008
- cher (cheerio): (first instar larval stage, immunohistochemistry) PMID:21350008
- lin-28 (lin-28): (third instar larval stage, immunohistochemistry) PMID:30713156; (adult stage, immunohistochemistry) PMID:30713156
- upd1 (unpaired 1): (spermatogenesis, in situ reporter) PMID:18641633; (spermatogenesis, in situ reporter) PMID:27546574; 4 more
- dsx (doublesex): (third instar larval stage, immunohistochemistry) PMID:17935627; (third instar larval stage, in situ reporter) PMID:20454565; 4 more
- Inx2 (Innexin 2): (adult stage, in situ reporter) PMID:26116660
- magu (magu): (adult stage, RNA in situ) PMID:21723859; (adult stage, immunohistochemistry) PMID:21723859; 1 more
- dpp (decapentaplegic): (adult stage, RT-PCR) PMID:14973292; (adult stage, in situ reporter) PMID:26131929
